Organism: Homo sapiens
Source: MSigDB 2026.2.Hs, Human Phenotype Ontology

Members (182):
ABAT, ACTA1, ACTA2, AGGF1, AGPAT2, AIP, AKT1, AMOTL1, APC2, AR, ARHGEF9, ASXL3, ATP6V1A, ATP6V1E1, BCL11A, BSCL2, C1R, CAMK2A, CBS, CCND1, CDKN1B, CDKN1C, CDKN2B, CHD8, CHST14,
CIC, COL1A2, COL2A1, COL6A1, CPLX1, CRNKL1, CTBP1, CYP19A1, DICER1, DIS3L2, DLG4, DLK1, DNA2, DNMT3A, DSE, EED, EFEMP1, EFEMP2, EHMT1, ELN, ESR1, EZH2, FAM20A, FARSB, FBLN5,
FBN1, FBN2, FBXO11, FGF3, FGFR3, FIBP, FKBP14, FOXE3, GLI3, GPC3, GPC4, GPR101, GRIA3, H3-3B, HECTD4, HERC1, HEY2, HNRNPK, HPGD, HRAS, HSPG2, IGF2, IPO8, KBTBD13, KCNQ1,
KCNQ1OT1, KDM2B, KDM6B, KIF7, KLHL20, KLHL41, KMT2C, KRAS, LARS2, LETM1, LHCGR, LOX, LRP4, LRRC7, MAN2B1, MAT2A, MC2R, MC4R, MED12, MEG3, MEGF8, MEN1, MFAP5, MRAP, MSL2,
MTM1, MYH11, MYLK, MYPN, NEB, NELFA, NF1, NFIX, NKAP, NNT, NONO, NPR2, NPR3, NRAS, NSD1, NSD2, NSDHL, PAFAH1B1, PDE11A, PDGFRB, PIGA, PIGG, PIGL, PIK3CA, PIK3R2,
PLOD1, POLG, POLR3A, POR, PRKAR1A, PRKG1, PTBP1, PTCH1, PTEN, PYROXD1, RAB23, REL, RERE, RET, RNF135, RNU2-2, RTL1, SARS1, SETD2, SHANK3, SLC6A8, SMAD2, SMAD3, SMAD4, SMS,
SOST, SPIN4, SPTAN1, SRRM2, SRY, STAR, STRADA, SUFU, SUZ12, TAF4, TCF20, TGFB1, TGFB2, TGFB3, TGFBR1, TGFBR2, THSD4, TIMM50, TNNT1, TPM2, TPM3, TRIM32, TUBB4A, TXNRD2, TYMP,
UNC13A, UPF3B, WRN, XPO1, YWHAE, ZDHHC9, ZNF469

Set: HP_TALL_STATURE
Tall stature. A height above that which is expected according to age and gender norms. [https://orcid.org/0000-0002-0736-9199]
Exact source: HP:0000098
